hereditary sensory neuropathy type 2C
Homo sapiens, Rat Genome Database disease ontology annotations

A hereditary sensory and autonomic neuropathy type 2 characterized by peripheral nerve degeneration and progressive distal sensory loss that has material basis in homozygous or compound heterozygous mutation in the KIF1A gene on chromosome 2q37.

Identifier: DOID:0070147
Synonyms: hereditary sensory and autonomic neuropathy type 2C; hereditary sensory and autonomic neuropathy type IIC; hereditary sensory neuropathy, type IIC; HSAN2C; HSN2C
Parent terms: is a hereditary sensory and autonomic neuropathy type 2
Evidence codes: IAGP association of genotype and phenotype

Genes annotated directly (1):
- KIF1A (kinesin family member 1A): IAGP from ClinVar; IAGP from OMIM; IAGP from ClinVar PMID:16199547; 11 more
